Organism: Danio rerio
Source: FishEnrichr library GO Biological Process GeneRIF Predicted zscore
Set type: genes predicted for the term from their co-expression with genes already linked to it

Genes (105):
mid1ip1l, top2a, ctcf, pip5k1aa, tnpo2a, csf3a, slc25a25a, caprin2, cnot8, rgs2, gspt1l, sass6, wnt8a, entpd1, ncapd2, il1b, ccnb2, tnfb, slc7a7, ttk, hcfc1a, bmp15, pak4, hells, mylipa,
dtl, epcam, sall4, buc, urb2, mapk14a, plk1, ror2, tbp, uhrf1, micall2b, cdt1, nanog, ctnna1, foxh1, pitpnaa, lmo7b, dnmt1, esco2, anln, nucleolin, ncaph, micall2a, aspm, ctsba,
bmb, cdc25b, tspan36, brca2, grna, ifi30a, ccne1, nsmaf, mcamb, ezh2, rarab, cyp11a1.1, znf574, lnx2b, tor1, ccnb1, ca15b, avd, asz1, snu13b, enpp1, rbpja, gdf3, tmprss4a, ippk,
mkks, tdgf1, slc16a3b, prmt6, chd8, rac1a, aurka, acvr1l, lyn, ambra1b, kif11, irag2, unga, mafba, cnp, gdf9, mpeg1.1, ahctf1, llgl1, pou5f3, racgap1, dvl2, cdh1, elavl1a, hmmr,
ddx39ab, sox11b, sox19b, spns1, ptpn6

Set: engulfment of apoptotic cell (GO:0043652)
